Organism: Homo sapiens
Source: ChEA3 tissue library, fibroblast
Content: genes co-expressed with the factor in samples of this tissue

Co-expressed genes (300):
SKP1, IFT25, RP4-635E18.9, TOR1AIP2, PSMG2, SEPTIN7, ZNF136, SEC22B, CSNK1A1, KIAA1586, SUCLA2, TAF9, IAH1, MOB1A, ZNG1B, METTL5, CAPZA1, PIGFP2, MAPK1IP1L, CALM2, TIMM17A, SDHD, CFL2, NDUFV2P1, CACUL1,
TZMP1, RBM7, EIF4E, SRSF3, TMEM126A, TECRL, SRP9, THUMPD1, ATG12, PSMD6, CMC1, WTAP, CNEP1R1, CH17-472G23.2, SDAD1, PGGT1B, CEACAM22P, ARHGAP15, TLK1, SYPL1, EMC4, PSMA4, SERPINA10, CDC26, SAR1A,
CFAP69, MORF4L1, SSBP1, HNRNPH1, RP11-177A2.5, UTP11, TMEM35B, TPH2, PSMD12, ZNF667, HNRNPCP3, RP11-572P18.1, NUDT19, SRI, SLFN12L, EIF4EP2, SUB1, TRAPPC3L, C1orf56, RWDD3, STXBP3, MIER1, MCTS1, EIF3M, AC092570.4,
NDUFB3, DUSP18, AP002962.1, BNIP2, MRPL22, HPF1, PSMA3, MORF4L2, MRPL39, ZNF846, PPIL3, SYCP1, EXOSC7, TXNDC9, DDX5, BET1, SMU1, ATP6V1D, CHP1, NOS2P3, DMBT1L1, DCAF13, GTF3C6, NT5C3A, NDUFC1,
KATNBL1, SPCS1, TYW5, KRR1, ZNF442, ZBED5, NAA20, DNTTIP2, ADAM32, PACRGL, PDE6A, BTF3L4, GTF2A2, PSMB3, TXNL1, CDK7, RP11-381O7.3, RLIG1, ZNF451, ACSM2A, SS18L2, TRIAP1, JKAMP, MRPS10, LDHAL6CP,
MED21, COMMD2, PMS2P1, DCUN1D1, LSM12, HLA-L, PHAF1, DCTN6, EVI5, HAUS1, ZNF326, NBPF17P, GOLT1B, SFT2D1, CACYBPP2, MDS2, TMEM263, PSMD11, MRPS18C, DLD, YWHAZ, MMADHC, RRN3P1, ZNF559, PIP4K2A,
SF3B6, PSTK, RAP1B, GLIPR1L2, EIF2S3, COMMD8, TMEM14A, CSTPP1, CYP46A1, TMEM60, CENPC, ANKRD36B, RP5-1000K24.2, VN1R82P, SNX2, C6orf62, N4BP2L2, RPL17P50, YAE1, NPM1P42, MRPS35, RIOK2, IQCK, PSMC6, LAMTOR3,
PRDX3, PIGF, ETNK1, PSMA2, RAB1A, PSMA1, CDC123, IFT20, EYS, SPCS2P4, PPP3CA, UBE2V2, STRN3, C17orf75, SMN2, DPY30, ZNF547, PPIL4, ACP1, TMC2, NME7, RP11-153M7.3, GTF2H2C_2, PTPN7, BLOC1S3,
SMIM26, SRSF10, PTH2R, ZNF706, NXNL2, SLC14A2, RP11-749H20.3, CCT6A3P, RAP2B, MZB1, RP11-611O2.3, PPP2R5C, TSPYL1, BOLA3, CHP2, DDX50P1, TEX35, CHORDC1, EEF1E1, NDUFV2, VMP1, VMA21, ATG3, CWC22, EYA3,
TMEM33, CAPZA2, CYP20A1, SUMO1, SPATA6L, ARPC5, FGD5P1, MTPAP, TRA2A, MTHFD2L, RCHY1, CRYBB2P1, RP11-484L7.2, DGUOK, PPP1CB, TEFM, RBIS, RSPH10B2, AP3S1, ATG5, LSM8, ZNG1A, WASHC3, SLC38A6, UBLCP1,
TMEM126B, MRPL42, RSPH10B, ARHGDIG, GRM7, BMS1P2, PTEN, SHLD2P1, CNGB3, PHACTR2, C9orf85, ATP10B, COMMD3, COMMD10, TRMT61B, MAGEB10, GGT6, ZNF239, AL022067.1, ABI1, PTS, CIAO2A, RP11-111F16.2, DEMA1, PRPS2,
AXL, CTA-313A17.3, TM2D1, RP11-536C10.3, FCRL5, EIF1B, HTN1, RP11-9D8.1, RPL3P12, TMSB15B, SPCS2, LILRA6, TMEM243, MRPL32, SEH1L, FRG1HP, SDCBP, COPS5, POLR2J4, ANAPC10, PRSS40A, ZNG1F, ATP5PB, C4BPB, SDCBPP3

Transcription factor: MTERF1 (mitochondrial transcription termination factor 1)
